Gene list: cell fate commitment
Species: Danio rerio
Database: FishEnrichr library Phenotype GeneRIF
Set type: genes linked to the term through PubMed papers that mention both

Genes (9):
- tmem88a (transmembrane protein 88 a)
- egr2b (early growth response 2b)
- spi1b (Spi-1 proto-oncogene b)
- prox1a (prospero homeobox 1a)
- runx1 (RUNX family transcription factor 1)
- tbxta (T-box transcription factor Ta)
- tbx16 (T-box transcription factor 16)
- gata5 (GATA binding protein 5)
- gata6 (GATA binding protein 6)
